Relations of Homo sapiens LLGL2 in curated interaction databases, through Pathway Commons

LLGL2 interacts with ABCA7 (IntAct/BioGRID) [PMID 26496610]; AGR2 (BioGRID) [PMID 30575818]; ALDH18A1 (IntAct/BioGRID) [PMID 26496610]; ARF6 (BioGRID) [PMID 34079125]; ARK2N (IntAct/BioGRID) [PMID 28514442, 33961781]; ATF2 (IntAct/BioGRID) [PMID 26496610]; BAG5 (BioGRID) [PMID 24366813]; BAG6 (IntAct/BioGRID) [PMID 26496610]; BCLAF1 (BioGRID) [PMID 33961781]; BHLHE41 (IntAct/BioGRID) [PMID 26496610]; BIRC6 (IntAct/BioGRID) [PMID 26496610]; BPTF (IntAct/BioGRID) [PMID 26496610]; BRWD3 (IntAct/BioGRID) [PMID 28514442, 33961781]; C1QBP (IntAct/BioGRID) [PMID 28514442, 33961781]; CACTIN (IntAct/BioGRID) [PMID 28514442, 33961781]; CASC3 (IntAct/BioGRID) [PMID 26496610]; CCNB1 (IntAct/BioGRID) [PMID 26496610]; CD99L2 (IntAct/BioGRID) [PMID 26496610]; CDC42 (IntAct) [PMID 26496610]; CEP78 (BioGRID) [PMID 33961781]; CSNK2A1 (IntAct/BioGRID) [PMID 28514442, 33961781]; DAPK2 (IntAct/BioGRID) [PMID 26496610]; DCAF1 (IntAct/BioGRID) [PMID 26496610, 28514442, 33961781]; DDA1 (IntAct/BioGRID) [PMID 28514442, 33961781]; DDB1 (BioGRID) [PMID 33961781].
LLGL2 interacts with DENND2B (IntAct/BioGRID) [PMID 26496610]; DMAC2L (IntAct/BioGRID) [PMID 26496610]; DNAJA1 (BioGRID) [PMID 24366813]; DNAJA2 (BioGRID) [PMID 24366813, 33961781]; DNAJB1 (BioGRID) [PMID 24366813]; DNM1L (IntAct/BioGRID) [PMID 26496610]; DOCK1 (BioGRID) [PMID 33961781]; DYNC1H1 (BioGRID) [PMID 35831314]; ECSIT (IntAct/BioGRID) [PMID 26496610]; EEF1AKMT3 (BioGRID) [PMID 33961781]; ELMO2 (BioGRID) [PMID 33961781]; ELMO3 (BioGRID) [PMID 33961781]; EPB41L4B (IntAct/BioGRID) [PMID 26496610]; ESR2 (BioGRID) [PMID 29509190]; EXO1 (IntAct/BioGRID) [PMID 26496610]; FIP1L1 (IntAct/BioGRID) [PMID 26496610]; FMN1 (IntAct/BioGRID) [PMID 26496610]; GCC1 (IntAct/BioGRID) [PMID 26496610]; GFRA1 (BioGRID) [PMID 35831314]; GSE1 (IntAct/BioGRID) [PMID 28514442, 33961781]; GTPBP4 (IntAct/BioGRID) [PMID 28514442]; HMG20A (IntAct/BioGRID) [PMID 28514442, 33961781]; HMG20B (IntAct/BioGRID) [PMID 28514442]; HMGXB4 (IntAct/BioGRID) [PMID 26496610]; HRAS (BioGRID) [PMID 30639242].
LLGL2 interacts with HSP90AB4P (BioGRID) [PMID 33961781]; IFI30 (IntAct/BioGRID) [PMID 26186194, 28514442, 33961781]; IMP3 (IntAct/BioGRID) [PMID 26496610]; IMPACT (IntAct/BioGRID) [PMID 26496610]; IMPDH2 (BioGRID) [PMID 35831314]; INS (BioGRID) [PMID 32457219]; IWS1 (IntAct/BioGRID) [PMID 26496610]; KATNIP (IntAct/BioGRID) [PMID 26496610]; KBTBD6 (IntAct/BioGRID) [PMID 28514442, 33961781]; KBTBD7 (IntAct/BioGRID) [PMID 24366813, 28514442, 33961781]; KDM1A (BioGRID) [PMID 33961781]; KRAS (BioGRID) [PMID 30639242, 34079125]; LLGL1 (IntAct/BioGRID) [PMID 24366813, 33961781]; LNPK (IntAct/BioGRID) [PMID 26496610]; LYST (IntAct/BioGRID) [PMID 26496610]; MAP3K1 (IntAct/BioGRID) [PMID 26496610]; MKNK1 (IntAct/BioGRID) [PMID 26496610]; MTOR (IntAct/BioGRID) [PMID 26496610]; NAA10 (BioGRID) [PMID 35831314]; NCBP1 (BioGRID) [PMID 35831314]; NEK7 (IntAct/BioGRID) [PMID 28514442]; NKAP (IntAct/BioGRID) [PMID 28514442]; NKAPD1 (IntAct/BioGRID) [PMID 26496610]; NKTR (IntAct/BioGRID) [PMID 28514442, 33961781]; NOLC1 (IntAct/BioGRID) [PMID 26496610].
LLGL2 interacts with NUDC (BioGRID) [PMID 24366813]; NUDCD1 (BioGRID) [PMID 35831314]; PALLD (IntAct/BioGRID) [PMID 26496610]; PARD6A (IntAct/BioGRID) [PMID 14676191, 20360068, 26344197, 26496610, 33961781]; PARD6B (IntAct/BioGRID) [PMID 14676191, 20360068, 24366813, 26186194, 26496610, 28514442 and 2 more]; PARD6G (IntAct/BioGRID) [PMID 14676191, 24366813, 28514442, 33961781]; PDS5A (BioGRID) [PMID 35831314]; PHACTR4 (IntAct/BioGRID) [PMID 26496610]; PHF21A (IntAct/BioGRID) [PMID 26496610]; PLEKHG1 (IntAct/BioGRID) [PMID 26496610]; PPFIA1 (IntAct/BioGRID) [PMID 28514442, 33961781]; PRKAR1A (IntAct/BioGRID) [PMID 31980649]; PRKCI (IntAct/BioGRID) [PMID 14676191, 20360068, 24366813, 26496610, 28514442, 31980649 and 3 more]; PRKCZ (IntAct/BioGRID) [PMID 24366813, 25852190, 28514442, 29491746, 31980649, 32707033 and 1 more]; PRKN (BioGRID) [PMID 35256949]; PTGES3 (BioGRID) [PMID 33961781]; RAB30 (IntAct/BioGRID) [PMID 28514442, 33961781]; RAC1 (IntAct/BioGRID) [PMID 31980649]; RAD18 (IntAct/BioGRID) [PMID 24366813, 28514442, 33961781]; RARS1 (BioGRID) [PMID 35831314]; RBBP6 (IntAct/BioGRID) [PMID 26496610]; RBM26 (IntAct/BioGRID) [PMID 26496610]; RCC2 (BioGRID) [PMID 35831314]; RCOR1 (IntAct/BioGRID) [PMID 28514442, 33961781]; RCOR3 (IntAct/BioGRID) [PMID 28514442, 33961781].
LLGL2 interacts with RNF146 (BioGRID) [PMID 27521426]; RNF20 (IntAct/BioGRID) [PMID 26496610]; SF1 (IntAct/BioGRID) [PMID 26496610]; SMAD4 (BioGRID) [PMID 31932471]; SPHK1 (IntAct) [PMID 25216046]; SQSTM1 (BioGRID) [PMID 24366813]; STUB1 (BioGRID) [PMID 24366813]; SUGT1 (BioGRID) [PMID 24366813]; SVIL (IntAct/BioGRID) [PMID 26496610]; TAF9 (IntAct/BioGRID) [PMID 26496610]; THRAP3 (IntAct/BioGRID) [PMID 28514442]; TIMM13 (BioGRID) [PMID 24366813]; TOP3B (BioGRID) [PMID 35748872]; TOPORS (IntAct/BioGRID) [PMID 28514442, 33961781]; TRIM26 (IntAct/BioGRID) [PMID 28514442, 33961781]; UBA6 (BioGRID) [PMID 35831314]; UBE2A (IntAct/BioGRID) [PMID 28514442, 33961781]; UBE2O (IntAct/BioGRID) [PMID 28514442, 33961781]; UTP25 (IntAct/BioGRID) [PMID 28514442]; ZC3H3 (IntAct/BioGRID) [PMID 26496610]; ZMYND8 (IntAct/BioGRID) [PMID 28514442, 33961781]; ZNF316 (BioGRID) [PMID 33961781]; ZNF592 (IntAct/BioGRID) [PMID 28514442, 33961781]; ZNF668 (IntAct/BioGRID) [PMID 26496610]; ZNF687 (IntAct/BioGRID) [PMID 28514442, 33961781].
LLGL2 interacts with ZNF707 (IntAct/BioGRID) [PMID 26496610]; ZNHIT3 (IntAct/BioGRID) [PMID 26496610]; ZNRD2 (BioGRID) [PMID 33961781]; ZRANB1 (BioGRID) [PMID 35944360].
LLGL2 is in a complex with DLG1 (IntAct) [PMID 14681455, 23397623, 32411799]; DLG2 (IntAct) [PMID 14681455, 23397623, 32411799]; DLG3 (IntAct) [PMID 14681455, 23397623, 32411799]; DLG4 (IntAct) [PMID 14681455, 23397623, 32411799]; DLG5 (IntAct) [PMID 14681455, 23397623, 28169360, 32411799]; PARD6B (CORUM) [PMID 12725730]; PRKCI (CORUM) [PMID 12725730]; SCRIB (IntAct/CORUM) [PMID 14681455, 16791850, 23397623, 28169360, 32411799].